Organism: Homo sapiens
Source: Enrichr library Rare Diseases AutoRIF ARCHS4 Predictions
Set type: genes associated with a disease
Resource: https://amp.pharm.mssm.edu/geneshot/

Genes (200):
A1BG, A1CF, A2M, ABCB11, ABCB4, ABCC2, ABCC6, ABCG5, ABCG8, ACOT12, ACOX2, ACSM2A, ACSM2B, ACSM5, ADH1A, ADH1C, ADH4, ADH6, AFM, AGFG2, AGT, AGXT, AGXT2, AHSG, AKR1C4,
ALB, ALDH4A1, AMBP, ANG, ANGPTL3, AOX1, APCS, APOA2, APOA5, APOB, APOC1, APOC2, APOC3, APOC4-APOC2, APOF, APOH, APOM, ARG1, ARSL, ASGR1, ASGR2, BAAT, BHMT2, C1RL, C2,
C2orf72, C3P1, C4A, C4B, C4BPA, C4B_2, C5, C6, C8A, C8B, C9, CFB, CFH, CFHR2, CFHR3, CFHR4, CFHR5, CFI, CP, CPB2, CYP2A6, CYP2C8, CYP2C9, CYP2D6, CYP2E1,
CYP4A11, CYP4A22, CYP4F3, CYP8B1, DPYS, EHHADH, EML4, ENTPD5, F10, F11, F12, F13B, F2, F5, F7, F9, FABP1, FCN2, FGA, FGB, FGFR4, FGG, FGL1, FMO3, FMO5,
FTCD, G6PC1, GBP7, GC, GCKR, GJB1, GLYCTK, GYS2, HAL, HAO1, HAO2, HGD, HGFAC, HMGCS2, HNF4A, HPD, HPN, HPR, HPX, HRG, HSD17B6, HYAL1, INHBC, ITIH1, ITIH2,
ITIH3, ITIH4, KLKB1, KNG1, LPA, LRG1, MAN1A1, MASP2, MAT1A, MBL2, MLXIPL, MST1, MST1P2, MTND4P20, NR0B2, NR1H4, NR1I2, ORM1, ORM2, ORMDL3, OTC, PAH, PCSK6, PGLYRP2, PIPOX,
PLG, PLGLB2, PON1, POR, PROC, PRODH2, RAB17, RBP4, RBP5, RGN, RNASE4, RP11-903H12.5, RP4-608O15.3, RP5-966M1.6, RPS6KA3, SAA4, SARDH, SEC16B, SEMA4G, SERPINA1, SERPINA10, SERPINA11, SERPINA4, SERPINA5, SERPINA7,
SERPINC1, SERPIND1, SERPINF2, SLC13A5, SLC22A1, SLC22A7, SLC25A47, SLC2A2, SLC38A3, SLC38A4, SLC39A14, SLCO1B1, SMLR1, TAT, TDO2, TFR2, TMEM176B, TMPRSS6, UGT1A3, UGT1A4, UGT2B10, UGT2B4, UGT2B7, UROC1, VTN

Gene set: Cronkhite-Canada disease
